microRNA set: Trim25
Species: Mus musculus
Database: miEAA, miRTarBase mature

microRNAs (10):
mmu-miR-467f mmu-miR-362-3p mmu-miR-743b-3p mmu-miR-466f-3p mmu-miR-9-5p mmu-miR-466q mmu-miR-669c-3p mmu-miR-329-3p mmu-miR-541-5p mmu-miR-743a-3p
